Organism: Candida tropicalis MYA-3404
Source: Gene Ontology annotations
Aspect: molecular function
Evidence codes: IEA electronic annotation

Genes annotated directly (1):
- ARG1: enables, IEA

GO term: argininosuccinate synthase activity
Catalysis of the reaction: ATP + L-citrulline + L-aspartate = AMP + diphosphate + (N(omega)-L-arginino)succinate.
Identifier: GO:0004055
Parent terms: is a ligase activity, forming carbon-nitrogen bonds
